# Aplasia of the distal phalanx of the 2nd finger

Organism: Homo sapiens
Source: Human Phenotype Ontology gene annotations

Genes with this phenotype in their diseases (2):
- FIG4 (FIG4 phosphoinositide 5-phosphatase): Yunis-Varon syndrome (OMIM:216340, 1/2)
- NSDHL (NAD(P) dependent 3-beta-hydroxysteroid dehydrogenase NSDHL): CHILD syndrome (OMIM:308050, 1/1)

Identifier: HP:0009565
Synonyms: Absent outermost index finger bone; Absent terminal index finger phalanx
Parent terms: is a Aplasia of the 2nd finger; is a Aplasia/Hypoplasia of the distal phalanx of the 2nd finger; is a Aplasia of distal finger phalanx
